Organism: Schizosaccharomyces pombe
Source: PomBase single-locus phenotype annotations

Genes whose perturbation gives this phenotype (12):
- atg3 (autophagy-associated protein Atg3): atg3delta (deletion, cell growth assay) PMID:30451685
- atg7 (activating enzyme Atg7p): atg7delta (deletion, cell growth assay) PMID:30451685
- atg8 (autophagy-associated protein Atg8): atg8-G116A (amino_acid_mutation, Not assayed or wild type, cell growth assay) PMID:30451685
- fet4 (iron/zinc ion transporter): fet4delta (deletion, cell growth assay) PMID:35079912
- fio1 (Fe transporter/Cu oxidase Fio1): fio1delta (deletion, cell growth assay) PMID:35079912
- frp1 (Fe(3+)-chelate reductase Frp1): frp1delta (deletion, cell growth assay) PMID:35079912
- frp2 (ferric-chelate reductase Frp2): frp2delta (deletion, cell growth assay) PMID:35079912
- gdt2 (GDT1-like protein): gdt2delta (deletion, cell growth assay) PMID:42742843
- pap1 (DNA-binding transcription factor, oxidative stress-responsive Pap1/Caf3): pap1delta (deletion, cell growth assay) PMID:35079912
- pdt1 (Nramp family Mn(2+) transporter): pdt1delta (deletion, cell growth assay) PMID:14723709; pdt1delta (deletion, cell growth assay) PMID:35079912
- pmr1 (P-type calcium transport ATPase Pmr1): pmr1delta (deletion, cell growth assay) PMID:42742843
- sep1 (DNA-binding forkhead transcription factor Sep1): sep1-1 (unknown, Not assayed or wild type, cell growth assay) PMID:8505375

Phenotype: normal growth on manganese
A phenotype in which vegetative cell population growth is normal (i.e. indistinguishable from wild type) in a medium containing manganese ions.
Identifier: FYPO:0006786
Synonyms: normal cell population growth in presence of manganese; normal cell population growth on manganese; normal cell population growth on manganese ion; normal growth on manganese ions; normal vegetative cell population growth on manganese
Parent terms: is a normal vegetative cell population growth
